Organism: Homo sapiens
Source: Harmonizome dataset GeneSigDB Published Gene Signatures
Set type: PubMedID
Association: gene-PubMedID associations by PubMedID of publication reporting gene signature
Measurement: association by data aggregation

Genes (147):
- HES6 (hes family bHLH transcription factor 6)
- TMEM182 (transmembrane protein 182)
- SHD (Src homology 2 domain containing transforming protein D)
- NES (nestin)
- ACTC1 (actin alpha cardiac muscle 1)
- RBM20 (RNA binding motif protein 20)
- COL1A2 (collagen type I alpha 2 chain)
- CFL2 (cofilin 2)
- CACNB1 (calcium voltage-gated channel auxiliary subunit beta 1)
- LDB3 (LIM domain binding 3)
- MYO18B (myosin XVIIIB)
- SRL (sarcalumenin)
- TSPAN12 (tetraspanin 12)
- MYL1 (myosin light chain 1)
- QKI (QKI, KH domain containing RNA binding)
- RTN4 (reticulon 4)
- TNNC2 (troponin C2, fast skeletal type)
- SGCD (sarcoglycan delta)
- NPNT (nephronectin)
- GATM (glycine amidinotransferase)
- SMPX (small muscle protein X-linked)
- TRIM72 (tripartite motif containing 72)
- TEAD4 (TEA domain transcription factor 4)
- PDE4DIP (phosphodiesterase 4D interacting protein)
- RXRG (retinoid X receptor gamma)
- MCU (mitochondrial calcium uniporter)
- MYOZ2 (myozenin 2)
- MYH3 (myosin heavy chain 3)
- ACTN2 (actinin alpha 2)
- PXN (paxillin)
- IGF2 (insulin like growth factor 2)
- CSDC2 (cold shock domain containing C2)
- RTN2 (reticulon 2)
- TNNI2 (troponin I2, fast skeletal type)
- SYNPO2 (synaptopodin 2)
- TNNT3 (troponin T3, fast skeletal type)
- TPM1 (tropomyosin 1)
- TRIM55 (tripartite motif containing 55)
- JAG2 (jagged canonical Notch ligand 2)
- ITGB1BP2 (integrin subunit beta 1 binding protein 2)
- JAM3 (junctional adhesion molecule 3)
- ZCCHC24 (zinc finger CCHC-type containing 24)
- TPM2 (tropomyosin 2)
- SPARC (secreted protein acidic and cysteine rich)
- HRC (histidine rich calcium binding protein)
- MYOM3 (myomesin 3)
- TMCC2 (transmembrane and coiled-coil domain family 2)
- SEPTIN11 (septin 11)
- CASQ2 (calsequestrin 2)
- IP6K3 (inositol hexakisphosphate kinase 3)
- HSPB2 (heat shock protein family B (small) member 2)
- MYL11 (myosin light chain 11)
- LRRN1 (leucine rich repeat neuronal 1)
- LRRC39 (leucine rich repeat containing 39)
- TTLL7 (tubulin tyrosine ligase like 7)
- SNTB1 (syntrophin beta 1)
- NEXN (nexilin F-actin binding protein)
- FNDC5 (fibronectin type III domain containing 5)
- GPC1 (glypican 1)
- HS6ST2 (heparan sulfate 6-O-sulfotransferase 2)
- STYXL2 (serine/threonine/tyrosine interacting like 2)
- PSMD1 (proteasome 26S subunit, non-ATPase 1)
- MYOG (myogenin)
- DOK7 (docking protein 7)
- COL16A1 (collagen type XVI alpha 1 chain)
- PTPN21 (protein tyrosine phosphatase non-receptor type 21)
- CAP2 (cyclase associated actin cytoskeleton regulatory protein 2)
- HSPB3 (heat shock protein family B (small) member 3)
- XIRP2 (xin actin binding repeat containing 2)
- CAV3 (caveolin 3)
- TNNI1 (troponin I1, slow skeletal type)
- ZNF106 (zinc finger protein 106)
- STARD13 (StAR related lipid transfer domain containing 13)
- COL8A1 (collagen type VIII alpha 1 chain)
- MYL4 (myosin light chain 4)
- MXRA7 (matrix remodeling associated 7)
- DES (desmin)
- TNNT2 (troponin T2, cardiac type)
- MAP4 (microtubule associated protein 4)
- TMEM47 (transmembrane protein 47)
- ACTA1 (actin alpha 1, skeletal muscle)
- MYBPC2 (myosin binding protein C2)
- CKM (creatine kinase, M-type)
- MYBPC1 (myosin binding protein C1)
- MYH8 (myosin heavy chain 8)
- CHRNB1 (cholinergic receptor nicotinic beta 1 subunit)
- PRDX6 (peroxiredoxin 6)
- ARPP21 (cAMP regulated phosphoprotein 21)
- SH3BGR (SH3 domain binding glutamate rich protein)
- ATP2A1 (ATPase sarcoplasmic/endoplasmic reticulum Ca2+ transporting 1)
- MYOM1 (myomesin 1)
- NCAM1 (neural cell adhesion molecule 1)
- RBM24 (RNA binding motif protein 24)
- STAC3 (SH3 and cysteine rich domain 3)
- SMYD1 (SET and MYND domain containing 1)
- SYNPO2L (synaptopodin 2 like)
- NEB (nebulin)
- JPH2 (junctophilin 2)
- CHRNA1 (cholinergic receptor nicotinic alpha 1 subunit)
- ALPK3 (alpha kinase 3)
- PWWP3B (PWWP domain containing 3B)
- CACNA1S (calcium voltage-gated channel subunit alpha1 S)
- CAVIN4 (caveolae associated protein 4)
- COL25A1 (collagen type XXV alpha 1 chain)
- IL17B (interleukin 17B)
- SRPK3 (SRSF protein kinase 3)
- RRAGD (Ras related GTP binding D)
- TNNC1 (troponin C1, slow skeletal and cardiac type)
- LRRFIP1 (LRR binding FLII interacting protein 1)
- SCN3B (sodium voltage-gated channel beta subunit 3)
- ACVR2A (activin A receptor type 2A)
- KLHL31 (kelch like family member 31)
- PALM2AKAP2 (PALM2 and AKAP2 fusion)
- PDLIM7 (PDZ and LIM domain 7)
- PKIA (cAMP-dependent protein kinase inhibitor alpha)
- DYNC1LI2 (dynein cytoplasmic 1 light intermediate chain 2)
- EPDR1 (ependymin related 1)
- DMPK (DM1 protein kinase)
- SEPTIN4 (septin 4)
- GAMT (guanidinoacetate N-methyltransferase)
- MYBPH (myosin binding protein H)
- ANK1 (ankyrin 1)
- RYR1 (ryanodine receptor 1)
- PKD2L2 (polycystin 2 like 2, transient receptor potential cation channel)
- PPFIA4 (PPFI scaffold protein A4)
- HOMER1 (homer scaffold protein 1)
- PDLIM3 (PDZ and LIM domain 3)
- DCAF5 (DDB1 and CUL4 associated factor 5)
- KIF1B (kinesin family member 1B)
- PLXNA2 (plexin A2)
- APOBEC2 (apolipoprotein B mRNA editing enzyme catalytic subunit 2)
- LMOD3 (leiomodin 3)
- PRADC1 (protease associated domain containing 1)
- MID1 (midline 1)
- SELENOW (selenoprotein W)
- FITM1 (fat storage inducing transmembrane protein 1)
- ENO3 (enolase 3)
- ATP2A2 (ATPase sarcoplasmic/endoplasmic reticulum Ca2+ transporting 2)
- UNC45B (unc-45 myosin chaperone B)
- MYL6B (myosin light chain 6B)
- TTN (titin)
- KLHL41 (kelch like family member 41)
- ASB5 (ankyrin repeat and SOCS box containing 5)
- PDLIM5 (PDZ and LIM domain 5)
- CKB (creatine kinase B)
- C1orf105 (chromosome 1 open reading frame 105)
- COQ8A (coenzyme Q8A)

Set: 20502458-TableS6b
Study: PMID:20502458
Link: http://genesigdb.org/genesigdb/signaturedetail.jsp?signatureId=20502458-TableS6b
